Disease: oculocutaneous albinism type III
Species: Rattus norvegicus
Database: Rat Genome Database disease ontology annotations
Description: An oculocutaneous albinism that has material basis in an autosomal recessive mutation of the TYRP1 gene on chromosome 9p23.
Identifier: DOID:0070097
Synonyms: albinism 3; albinism III; OCA3; oculocutaneous albinism type 3; ROCA; rufous OCA
Parent terms: is a Nonsyndromic Oculocutaneous Albinism
Evidence codes: ISO sequence orthology

Genes annotated directly (1):
- Tyrp1 (tyrosinase-related protein 1): ISO from CTD; ISO from OMIM; ISO from ClinVar PMID:17576681
